Disease: Multi-centric Castleman's Disease
Species: Homo sapiens
Database: DisGeNET, all sources
UMLS: C1334815
Class: Neoplastic Process

Score 0.1 to 0.3 (1):
IL6

Score below 0.1, mostly text-mined (28):
MS4A1 CRP MUC1 MYOM2 MLYCD KRT20 AKT1 CD38 EPHA7 IL1A IL1B IL6R ITGB3 NCAM1 PIK3CA PIK3CB PIK3CD PIK3CG TGFBR2 TLR4 VEGFA XBP1 USP7 EBP CD274
MZB1 HAMP MIR1293
